# BARHL1 (BarH like homeobox 1)

Organism: Homo sapiens
Source: GTRD 20.06
Method: at least one ChIP-seq meta-cluster of the factor in the promoter, -1000 to +100 bp from the transcription start site

Bound genes (1390):
A2M-AS1 AAMP ABCB8 ABCF2 ABHD14A-ACY1 ABHD14B ABHD2 ABI2 ABT1 AC002310.2 AC003991.1 AC005280.1 AC006026.3 AC007881.3 AC009097.4 AC009163.7 AC010976.1 AC012313.9 AC013565.3 AC015795.1 AC015802.4 AC020765.2 AC020910.5 AC020978.4 AC022509.4
AC067930.1 AC079305.1 AC083880.1 AC090844.2 AC104662.2 AC114271.1 AC116025.2 AC127002.2 AC133550.3 AC134349.1 AC134772.1 ACAT2 ACP6 ACTB ACYP2 ADAM15 ADAR ADAT1 ADK ADPGK AFF1 AGR2 AHCTF1 AHSA1 AIMP1
AIRIM AK6 AKAP3 AKT1S1 AL035420.3 AL118558.3 AL139424.1 AL161756.1 AL353708.1 AL353771.1 AL354707.1 AL355075.4 AL392046.1 AL451085.1 AL590714.1 AL627171.1 AL691403.2 AL732314.6 ALDH1A2 ALOXE3 ANAPC2 ANKRD37 ANLN ANXA2 AP001062.2
AP001160.2 AP1G1 AP2A1 AP3M1 APOLD1 APTX ARAP1 AREL1 ARFGAP2 ARHGAP32 ARHGEF37 ARID4A ARL14EP ARL4A ARL6IP6 ARMC1 ARMC10 ARMH4 ARPC5L ASAH2B ASB16-AS1 ASB6 ASIC1 ASNSD1 ATAD1
ATAD3B ATG4C ATG7 ATOSA ATP5F1A ATP5MJ ATP6V1D ATP8A1 B9D2 BACC1 BAP1 BAZ2B BBS9 BCAR3 BCAS3 BCDIN3D-AS1 BCL10 BCLAF1 BDP1 BECN1 BFSP1 BIN3 BLOC1S1 BLOC1S4 BLOC1S5
BLOC1S5-TXNDC5 BNIP3L BOD1 BORCS5 BRAF BRCA1 BRD10 BRD2 BRK1 BRMS1 BRPF1 BTF3 BTN3A2 BUB1B BX284668.6 BZW1 C15orf61 C1D C1orf105 C1orf21 C2orf76 C2orf92 C5orf15 C6orf120 C9orf78
CA11 CAAP1 CACTIN CAGE1 CALM2 CAPS2 CASP6 CATSPERD CCDC124 CCDC163 CCDC191 CCDC51 CCDC7 CCDC78 CCDC86 CCNA2 CCNB1 CCNI CCNK CCNT2 CCPG1 CCT6A CCT8 CD2BP2 CDC26
CDCA5 CDCA7L CDK11A CDK11B CDK13 CDK5 CDK5RAP1 CDKL3 CDKN1B CENPK CENPL CENPQ CENPS CENPS-CORT CEP350 CEP57 CEP83 CERCAM CERS6 CETN3 CETN3-AS1 CFAP410 CFAP57 CFAP61 CFAP65-AS1
CFDP1 CFL1P1 CGGBP1 CHEK1 CHLSN CHMP4B CHP1 CHRAC1 CIDECP1 CISH CKS1B CLCN3 CLCN6 CLEC16A CLNS1A CLPX CLRN3 CMPK1 CNBD2 CNOT1 CNOT7 CNOT8 CNOT9 CNTD1 CNTRL
COA3 COASY COG2 COG8 COL17A1 COMMD3 COPS8 COPS8-DT COPZ1 COQ5 COQ7 COQ7-DT CORO2A COX10 COX10-DT COX15 COX18 COX20 COX5B COX6A1 COX7A2L CPEB3 CPEB4 CRAT CRB3
CREBL2 CRELD1 CREM CRIPT CRKL CRNKL1 CSNK1A1 CSNK1G1 CSRNP2 CSRP2 CUEDC2 CUL5 CWC25 CYB561D1 CYB561D2 CYB5D1 CYP2S1 CYREN CYTH2 DBF4 DBI DCAF11 DDIT4 DDX24 DDX46
DDX47 DDX51 DDX55 DECR1 DENR DFFA DGKA DGLUCY DHCR7 DHCR7-DT DHFR DHRS1 DHX33 DHX40 DHX57 DIP2A DKK1 DLST DMTF1 DMTF1-AS1 DMXL1 DNAAF10 DNAJB1 DNAJB12 DNAJC2
DNAJC7 DNMT1 DNTTIP1 DOLK DPY19L4 DRC3 DSE DSTN DTX4 DUT DVL2 DXO DYNLL1 DYNLT1 DZANK1 E2F6 EBAG9 EBNA1BP2 EEF1A1 EEF1B2 EEF1E1 EEPD1 EFCAB5 EFHC1 EGR1
EHBP1L1 EID2 EIF1 EIF1AY EIF2A EIF2AK4 EIF2B4 EIF2D EIF2S1 EIF2S2 EIF3B EIF3E EIF3J EIF3J-DT EIF3K EIF4A1 ELAC2 ELOB EMC2 EMC7 EME1 EMG1 EMG1-1 EML4 ENDOV
ENKUR ENSG00000111780 ENSG00000116957 ENSG00000164053 ENSG00000179362 ENSG00000181222 ENSG00000183308 ENSG00000186854 ENSG00000197912 ENSG00000205622 ENSG00000212127 ENSG00000214900 ENSG00000223653 ENSG00000223734 ENSG00000224043 ENSG00000224167 ENSG00000225506 ENSG00000227775 ENSG00000228015 ENSG00000228327 ENSG00000228737 ENSG00000230185 ENSG00000230658 ENSG00000233170 ENSG00000233806
ENSG00000235354 ENSG00000235910 ENSG00000240050 ENSG00000244167 ENSG00000244879 ENSG00000245958 ENSG00000246560 ENSG00000247324 ENSG00000249572 ENSG00000253603 ENSG00000253695 ENSG00000254678 ENSG00000254860 ENSG00000256073 ENSG00000256861 ENSG00000257155 ENSG00000258311 ENSG00000258790 ENSG00000259066 ENSG00000259424 ENSG00000259826 ENSG00000260233 ENSG00000260404 ENSG00000260519 ENSG00000261067
ENSG00000262099 ENSG00000265818 ENSG00000267334 ENSG00000268061 ENSG00000268858 ENSG00000269590 ENSG00000271538 ENSG00000271784 ENSG00000271849 ENSG00000271991 ENSG00000272145 ENSG00000272192 ENSG00000272195 ENSG00000272523 ENSG00000272525 ENSG00000272556 ENSG00000272617 ENSG00000272645 ENSG00000272752 ENSG00000273015 ENSG00000273269 ENSG00000273341 ENSG00000273345 ENSG00000273654 ENSG00000274760
ENSG00000277502 ENSG00000277553 ENSG00000278952 ENSG00000279140 ENSG00000279602 ENSG00000280440 ENSG00000280671 ENSG00000281501 ENSG00000282827 EPHB4 EPM2AIP1 EPRS1 EPS8 ERCC5 ERG28 ERP29 ERP44 ESD ESR2 ESRP2 ESYT1 ETFA EXD1 EXOSC1 EXOSC9
FAAP100 FADD FADS1 FAHD2A FAM135A FAM161A FAM228B FAM76B FAN1 FANCD2 FAU FBF1 FBXL13 FBXL18 FBXL19 FBXO16 FBXO45 FCF1 FDXR FHIT FKBP14 FNBP4 FO704657.1 FOXM1 FSIP1
FTO FTSJ1 FTSJ3 FXR1 FZR1 G3BP1 G3BP2 GABPB1 GAN GANAB GATC GCNT3 GDPGP1 GEMIN5 GFER GGA3 GIN1 GIRGL GLOD4 GMPPB GNL2 GNL3 GOLGA1 GOLM2 GOT1
GOT1-DT GPAM GPN2 GRIPAP1 GRPEL2 GSAP GSK3A GTF2B GTF2H4 GTF2IP12 GTF3C2 GTF3C2-AS2 GTPBP3 GUF1 GUK1 GZF1 H2AC15 H2AC16 H2AC6 H2AX H2BC15 H2BC16P H2BC4 H4C16 HACD3
HACL1 HAGHL HAUS2 HAUS5 HAUS5-DT HAVCR2 HBP1 HBS1L HDDC2 HDGF HECTD1 HELLS HEMK1 HERPUD2 HEXIM1 HIBADH HIBCH HIGD2A HIRIP3 HM13 HMG20A HMGCR HMOX2 HNRNPUL2 HNRNPUL2-BSCL2
HOXA-AS3 HOXA10-HOXA9 HOXA6 HPS4 HRAS HSP90B1 HSPA8P3 HSPA9 HTD2 IBTK ICE1 IDE IDI1 IFI27L1 IFNAR1 IFRD1 IFRD2 IFT172 IFT74 IGF2BP2-AS1 IGSF23 IK ILF3 ILF3-DT IMP4
INCENP INKA1 INKA2 INO80E INTS13 INTS14 IQCH-AS1 IQGAP1 IQGAP2 IRF2 IRF2-DT IRF6 IRGQ ISCA1 ISY1 ISY1-RAB43 ITGA3 ITGA7 JAK2 JKAMP JMJD6 KANSL1 KCMF1 KCTD21 KCTD7
KDM1A KDM3A KDM5A KHSRP KIAA0319L KIAA1143 KIAA1958 KIF15 KIF18B KIF3A KLC4 KLHDC10 KLHL12 KLHL7 KNTC1 KPNB1 KPNB1-DT KPTN L3HYPDH L3MBTL2 LAPTM4A LARP4 LARP7 LARS2 LDB1
LDHA LIN54 LINC01347 LINC01409 LINC01844 LINC02971 LLGL2 LMBRD2 LMF2 LMO7 LMTK2 LNPEP LOC100996437 LOC105371773 LOC105372430 LOC107984643 LOC124900193 LOC124901405 LOC124903031 LOH12CR2 LONP1 LRFN4 LRIG2 LRP10 LRP2BP
LRP6 LRRC28 LRRC40 LRRC56 LRRC57 LRSAM1 LSM8 LTBP3 LTBP4 LUC7L2 LYRM7 LYSET LYSMD3 MACC1 MAGOH MAGOH-DT MAGOHB MAML3 MAN2A1 MANCR MAP3K11 MAP3K5 MAP3K8 MAP4 MAP4K1
MAPDA MAPKAPK3 MARCHF3 MARCHF5 MATCAP2 MBD1 MBNL1 MDN1 MECR MED27 MED6 MED7 MEPCE MET METTL14 METTL14-DT METTL23 MFN1 MGRN1 MGST1 MIA3 MIB2 MIF4GD MIR194-1 MIR194-2HG
MIR3124 MIR375 MIR4258 MIR4519 MIR4638 MIR4727 MIR4734 MIR4999 MIR5188 MIR760 MIR762HG MLEC MLH1 MLLT3 MMAB MMACHC MMUT MOCS2-DT MOK MON1A MORN2 MORN4 MOSPD3 MPHOSPH9 MRM3
MROH8 MRPL1 MRPL18 MRPL2 MRPL27 MRPL36 MRPL4 MRPL44 MRPL49 MRPL55 MRPL57 MRPS12 MRPS22 MRPS7 MSH3 MSL2 MTG2 MTHFR MTHFS MTIF3 MTMR9 MTRFR MTTP MUL1 MVK
MYPOP MZF1 MZT2A NAA38 NAA40 NABP2 NAF1 NAGA NAGK NANS NARS2 NBR2 NCAPH2 NCBP1 NCBP2 NCBP2AS2 NCDN NCKAP5L NDC1 NDUFA2 NDUFAF1 NDUFB2 NDUFS1 NDUFV3 NEDD9
NEK1 NEK8 NEMF NFE2L2 NFKB2 NFKBIZ NFU1 NFYC NHLRC3 NIF3L1 NIP7 NIPA2 NIPBL NMRAL1 NOC4L NOD1 NOL11 NOLC1 NOP16 NOP9 NPHP1 NPRL2 NR2F2 NRAS NT5C
NT5C3A NTMT1 NUBP2 NUBPL NUCB2 NUDT3 NUP153 NUP155 NUP188 NUP205 NUP214 NUP42 NUTF2 ODAD1 ODAD3 ODR4 ORC2 ORMDL3 OSBPL11 OSBPL1A OSBPL8 OTUB1 OTUD6B P3H2 P3H2-AS1
PABIR1 PAFAH1B1 PAFAH1B2 PAFAH1B3 PARP2 PARP3 PARP4 PAXIP1 PBRM1 PCBP1 PCBP1-AS1 PCBP2 PCBP4 PCCB PCDH1 PCIF1 PCNX3 PCOLCE PCOLCE-AS1 PDE4D PDE7A PEAK1 PELATON PEX1 PFAS
PFKM PGBD4 PHAX PHB2 PHF7 PHKG2 PIERCE2 PIGC PIGG PIGO PIGO-AS1 PIGT PIGU PIK3C2A PIK3R4 PIKFYVE PINX1 PKIB PKM PLAA PLAC8 PLEKHA8 PLK2 PLS1 PMF1
PMF1-BGLAP PMS2CL PNKD PNO1 PNPLA6 POC5 POFUT4 POLDIP3 POLG POLG-DT POLG2 POLR1C POLR2E POLR2H POLR2K POLR3F POM121 PON3 POP4 PPAN PPAN-P2RY11 PPHLN1 PPIC PPIG PPIH
PPIL3 PPIP5K2 PPOX PPP1R11 PPP1R12B PPP1R14B PPP2R3B PPP2R3C PPWD1 PRDM1 PRH1 PRKCSH PRKG1-AS1 PRMT5 PRMT5-DT PRORP PROSER1 PRPF4 PRPF40A PRPF40B PRPF6 PRR4 PSAP PSD PSD3
PSMA3-AS1 PSMB6 PSMC2 PSMC5 PSMD13 PSME3 PSMF1 PSPH PSTK PTMA PTPA PTPN11 PTPRA PTPRO PUM3 PWP1 PXN-AS1 QTRT1 QTRT2 RAB11B RAB11B-AS1 RAB8B RABGAP1L RABGAP1L-DT RABGEF1
RABIF RACGAP1 RAD17 RAD18 RAD51 RAD51-AS1 RANBP1 RANBP2 RANGAP1 RASGEF1B RASSF1 RASSF1-AS1 RAVER1 RBM22 RBM34 RBM42 RBM47 RBM48 RCC1 RCCD1 RCE1 RCHY1 RECQL5 REG4 REX1BD
RFC1 RFX2 RGS2 RHBG RHEB RHNO1 RHOF RILP RIMKLB RIOK1 RLF RMDN1 RN7SKP114 RN7SKP175 RN7SL521P RNASEH1 RNASEH1-DT RNF10 RNF14 RNF213-AS1 RNF216 RNF7 RNU12 RNU4-2 RNU5D-1
RNU5E-6P ROCK1 RPA3 RPAP2 RPGRIP1L RPIA RPL12 RPL14 RPL18 RPL23AP79 RPL24 RPL29 RPL31 RPL34 RPL34-DT RPL35 RPL39L RPL6 RPL7L1 RPLP0 RPN2 RPP14 RPPH1 RPRD1B RPS13
RPS15A RPS18 RPS20 RPS27L RPS6KB2 RPS7 RPS8 RPUSD4 RRM1 RRP15 RRP9 RSL24D1 RUSC1 SAE1 SAMTOR SAP30BP SARS2 SCAF1 SCAF11 SCAND1 SCARB2 SDAD1 SDAD1P1 SDC1 SDCBP2
SDR39U1 SEC11C SEC22C SEH1L SELENOW SENP1 SEPHS2 SEPSECS SEPTIN7P13 SEPTIN7P2 SERF2 SERP1 SERPINB5 SETD3 SF3B6 SFSWAP SGF29 SH2B1 SH2D7 SH3BP5L SH3D19 SH3RF2 SHC1 SHLD3 SIPA1L1
SIRAL1 SIRT3 SKA3 SKIDA1 SKOR1-AS1 SKP2 SLC16A13 SLC24A1 SLC25A1 SLC25A40 SLC27A5 SLC30A6-DT SLC33A1 SLC35B1 SLC35E3 SLC35F5 SLC38A1 SLC38A6 SLC38A9 SLC3A2 SLC4A2 SLC50A1 SLC71A2 SLC9A1 SLC9B1
SMNDC1 SMU1 SNHG1 SNHG12 SNHG15 SNHG16 SNHG17 SNHG3 SNHG5 SNHG8 SNORA16A SNORA24 SNORA9 SNORD12C SNORD1C SNORD25 SNORD26 SNORD27 SNORD28 SNORD46 SNORD54 SNORD55 SNRPE SNTB2 SNX11
SNX17 SNX30 SNX30-DT SNX8 SOCS4 SOD2 SOS1 SPATA7 SPATS2 SPG21 SPHK2 SPNS1 SPPL3 SPRY4 SPSB3 SPTLC1 SRCAP SRRD SRRM5 SRSF1 SRSF11 SRSF9 SSBP1 SSNA1 ST3GAL2
STAG3L5P STARD10 STARD3NL STARD9 STAT1 STIM2 STK11IP STK40 STMP1 STX18 STX18-AS1 STYK1 SUDS3 SUPT3H SYK SYPL1 TADA1 TAF10 TAF13 TAF1D TAF6L TAF9 TARS1 TASOR2 TAX1BP1
TBC1D16 TBC1D17 TBC1D19 TBCK TBL2 TBX3 TCP1 TENT4A TFIP11 TFIP11-DT THAP6 THNSL1 THRAP3 THTPA THUMPD1 TIAL1 TICRR TLCD1 TM2D1 TM9SF4 TMA7 TMC5 TMCC1 TMCC1-DT TMCC3
TMED10 TMEM101 TMEM116 TMEM128 TMEM144 TMEM160 TMEM167B TMEM248 TMEM267 TMEM52 TMEM69 TMEM91 TMEM9B TMOD3 TMUB2 TNIP1 TNKS TOB2 TOM1L2 TOMM20 TOMM40 TOP1 TP53RK TPD52L2 TPK1
TPR TRAPPC13 TRIAP1 TRIM23 TRIM37 TRIM41 TRIM52 TRIM56 TRMT10A TRMT10C TRMT2A TRMT5 TRUB1 TSEN2 TSLIG3B TSPYL1 TSTD2 TTC1 TTC23 TTC41P TTC9C TTI1 TTLL5 TTPAL TUBGCP3
TUBGCP6 TUFM TULP3 TXN2 TXNDC11 UBAP2 UBC UBE2B UBE2D3 UBE2V1 UBXN1 UBXN4 UEVLD UIMC1 UMAD1 UQCC5 UQCC6 UQCR10 URB1 USO1 USP14 USP20 USP21 USP35 USP36
USP37 USP38 USP38-DT USP53 USP54 VARS2 VDAC3 VIPAS39 VMA22 VPS28 VPS33A VPS37A VPS4B VPS52 VRK3 VTRNA1-2 WASL WDCP WDHD1 WDR27 WDR37 WDR4 WDR53 WDR5B WDR5B-DT
WDR6 WDR74 WDR83 WDR83OS WEE2-AS1 WFDC3 WHR1 WWC1 WWTR1 WWTR1-AS1 XPO1 XPOT XRCC1 YEATS4 YIPF3 YIPF7 YJU2B YTHDC1 YTHDC2 YTHDF3 YWHAE YWHAH Z93241.1 ZBED3 ZBED3-AS1
ZBTB4 ZBTB48 ZC3H10 ZC3H3 ZCCHC8 ZCRB1 ZCWPW1 ZDHHC16 ZFAND1 ZFAND2A ZFAND2A-DT ZFAS1 ZFHX2 ZFP62 ZFPL1 ZFYVE26 ZGRF1 ZHX1 ZHX1-C8orf76 ZKSCAN8 ZMAT2 ZMAT5 ZNF143 ZNF143-AS1 ZNF181
ZNF2 ZNF200 ZNF212 ZNF213 ZNF213-AS1 ZNF23 ZNF250 ZNF252P ZNF252P-AS1 ZNF26 ZNF33B ZNF341-AS1 ZNF384 ZNF394 ZNF398 ZNF44 ZNF460 ZNF460-AS1 ZNF473 ZNF514 ZNF561 ZNF561-AS1 ZNF576 ZNF589 ZNF654
ZNF669 ZNF687 ZNF688 ZNF689 ZNF692 ZNF692-DT ZNF721 ZNF770 ZNF774 ZNFX1 ZNHIT3 ZNRD2 ZSCAN2 ZSCAN5A ZSCAN5A-AS1
